Organism: Homo sapiens
Source: ChEA3 tissue library, other lower GI
Content: genes co-expressed with the factor in samples of this tissue

Co-expressed genes (300):
SCAP, TMEM214, LSS, AP2M1, PSKH1, ATF4, DCTN1, SETD1A, ULK1, CLPTM1, ORMDL3, SGSH, ARF1, PBXIP1, QARS, DGCR2, PLXNB2, NRBP1, LAMB2, ACTR1B, CD81, TAX1BP3, TNPO2, CIZ1, ATG9A,
TMEM94, SREBF1, LGALS3BP, RXRB, IP6K1, PHF1, AARS1, MTCH1, MLF2, OTUD5, ATP6V0D1, BAG6, ABCA2, USP5, PRRC2A, MEPCE, EIF4H, ATN1, SLC39A13, ZDHHC8, VPS18, POLR2A, POLDIP3, PLOD1, SDF4,
CTDSP1, MAGED1, DOCK6, PACS1, UBA1, SZRD1, CLSTN1, KLHDC3, RUSC2, CCDC71, SMPD4, SEC61A1, AGPAT1, TEAD3, UBTF, INPPL1, CIC, TFE3, MDH2, CNOT12, MUS81, TOM1L2, USP20, MXD4, SNX33,
TRAF7, YKT6, VPS26B, COPG1, SH3GL1, PPARD, STARD3, NECTIN2, SLC12A4, SHISA5, NAGA, RAB5C, CUL7, STRN4, CSNK1G2, RNF187, ARHGEF17, SBF1, TCF3, SF3A1, PSMD3, RIC8A, EIF3B, NFE2L1, TBC1D9B,
RHBDF1, PGAP3, LTBP3, TBC1D13, RUSF1, FBXO31, RNF40, NCLN, EXOC7, SMARCD2, TRIM28, COPS7A, EVI5L, SLC9A1, RETREG2, TLE5, DVL2, GAA, AHDC1, PPP2R5D, STIM1, SND1, GRINA, AKT1, CDK9,
PGAM1, NISCH, TMEM109, PIGT, COL6A1, TMEM250, INPP5E, RAB11FIP5, DNAJB2, MAGED2, DBN1, GDI1, DPF2, CLIP2, NAB2, LEMD2, STK25, AAMP, SLC39A7, NLGN2, FKBP8, SLC25A28, SCYL1, CDIPT, PTK7,
MRTFA, NCOR2, MTA1, MRFAP1, FBRS, GORASP1, TSPAN17, PFN1, SMARCB1, BAP1, GSK3A, PIP5K1C, PCED1A, ZNF512B, GPC1, SERPINH1, SRP68, GYS1, HPS1, CD99L2, PLD3, INTS15, RING1, MAST2, ADGRA2,
EPHB4, EFEMP2, LMF2, PPP4C, BCAR1, PKD1, SUPT5H, PRPF19, NUCB1, MBOAT7, CLCN7, SLC35B2, MBD6, MAEA, SUMF2, USP19, ATG2A, NLRX1, MED15, MAP7D1, WDR6, CYB5R3, PRKCSH, RBM15B, GNL1,
MEGF8, MAN2B1, BMP1, GANAB, SLC44A2, CNOT3, NCKIPSD, ATP13A1, ZYX, EIF4G1, ATG13, MARVELD1, PPP1R12C, SGSM3, MLLT1, PRR12, TAOK2, SQSTM1, NFATC4, CRTAP, MYBBP1A, SEPTIN9, MYO1C, VPS39, MGAT1,
BRD2, ZER1, CDC42EP4, SEC16A, FZR1, CHPF2, APEH, U2AF2, NDOR1, PHF19, DCTD, PRKACA, PSMD2, RAD23A, BSDC1, FKBP10, PLPPR2, DAP, USF2, PTBP1, WIZ, NAXD, UBB, ELK1, PLXNA1,
DHX38, OAF, CSNK1E, APH1A, TSPAN9, GIT1, RHOA, CTSF, SLC39A1, QRICH1, SARS1, TKT, SAE1, ZFAND3, HMCES, LRRC14, PUF60, ACTR1A, MRPL10, CTBP1, SF1, FAM53B, UBE2Z, CAPZB, CHPF,
CPSF4, EIF3H, APEX1, ARHGAP1, CDC25B, RNF31, GNAI2, GMEB2, KHSRP, TSC2, LLGL1, OBSL1, COLGALT1, LZTR1, BIN1, HCFC1, WDR5, UBE2I, CALM3, FASN, GATAD2A, COPZ1, RAB11B, CANT1, LAMP1

Transcription factor: ZBTB22 (zinc finger and BTB domain containing 22)
